DELEC1 (Homo sapiens): relations recorded in curated interaction databases

DELEC1 interacts with BHLHE41 (BioGRID) [PMID 23555304]; BMAL1 (BioGRID) [PMID 23555304]; CIPC (BioGRID) [PMID 23555304]; CLOCK (BioGRID) [PMID 23555304]; CRY1 (BioGRID) [PMID 23555304]; CRY2 (BioGRID) [PMID 23555304]; CSNK1E (BioGRID) [PMID 23555304]; CSNK2A1 (BioGRID) [PMID 23555304]; CSNK2A2 (BioGRID) [PMID 23555304]; CSNK2B (BioGRID) [PMID 23555304]; EZH2 (BioGRID) [PMID 23555304]; FBXL15 (BioGRID) [PMID 23555304]; GSK3B (BioGRID) [PMID 23555304]; HDAC1 (BioGRID) [PMID 20821348]; HDAC2 (BioGRID) [PMID 21317427]; NFIL3 (BioGRID) [PMID 23555304]; NONO (BioGRID) [PMID 23555304]; NPAS2 (BioGRID) [PMID 23555304]; NR1D2 (BioGRID) [PMID 23555304]; PER1 (BioGRID) [PMID 23555304]; PER2 (BioGRID) [PMID 23555304]; PICK1 (BioGRID) [PMID 33961781]; PPP1CA (BioGRID) [PMID 23555304]; PPP1CB (BioGRID) [PMID 23555304]; PPP1CC (BioGRID) [PMID 23555304].
DELEC1 interacts with PPP2CA (BioGRID) [PMID 23555304]; PPP2R1A (BioGRID) [PMID 23555304]; PPP2R1B (BioGRID) [PMID 23555304]; PPP2R5D (BioGRID) [PMID 23555304]; PPP2R5E (BioGRID) [PMID 23555304]; PRKCB (BioGRID) [PMID 33961781]; RORB (BioGRID) [PMID 23555304]; RORC (BioGRID) [PMID 23555304].